aminomethyltransferase activity
Candida tropicalis MYA-3404, Gene Ontology annotations

Catalysis of the reaction: N(6)-[(R)-S(8)-aminomethyldihydrolipoyl]-L-lysyl-[protein] + (6S)-5,6,7,8-tetrahydrofolate = N(6)-[(R)-dihydrolipoyl]-L-lysyl-[protein] + (6R)-5,10-methylene-5,6,7,8-tetrahydrofolate + NH4+.

Identifier: GO:0004047
Parent terms: is a hydroxymethyl-, formyl- and related transferase activity
Aspect: molecular function
Evidence codes: IEA electronic annotation

Genes annotated directly (1):
- GCV1 (glycine decarboxylase subunit T): enables, IEA
